Disease: Seckel syndrome 5
Species: Danio rerio
Database: Alliance of Genome Resources disease annotations
Description: A Seckel syndrome that has material basis in homozygous or compound heterozygous mutation in the CEP152 gene on chromosome 15q21.
Identifier: DOID:0070012
Synonyms: SCKL5
Parent terms: is a Seckel syndrome
Evidence codes: IEA electronic annotation

Associated genes (1):
- cep152 (centrosomal protein 152): implicated via orthology, IEA based on CEP152 (Hsa)
